# SND1 (mouse)

Organism: Mus musculus
Source: Enrichr library TRANSFAC and JASPAR PWMs
Set type: genes with a predicted binding motif of a transcription factor near the promoter
Resource: http://jaspar.genereg.net/html/DOWNLOAD/

Genes (90):
Acer2, Acyp1, Arap3, Arhgef4, Atl2, Atp4a, BC100451, Bcam, Ccdc61, Ccr6, Cfap221, Cfb, Chadl, Cyb5r3, Cyp2b19, Dlgap4, Ebf4, Edn2, Egfl8, Elfn2, Emp3, Eppk1, Exosc7, Fam187a, Fas,
Foxh1, Fzd3, Galnt10, Glis2, Guk1, Gulo, H1f7, H2-D1, H2-K1, H2-Q4, H2-Q6, H2-Q8, Hmgcs2, Il1rapl2, Kcnk10, Kctd18, Krt88, Lclat1, Lhx4, Ltbp4, Ly6g6e, Majin, Mocos, Nars1, Nkx2-6,
Cnp, Nptx1, Ntsr1, Or4a75, Or5w13, Pag1, Pcyox1, Pgbd1, Pla2r1, Ppp1r16a, Ppp1r36, Rassf5, Rnpep, Rps6kc1, Ryk, Senp3, Sertad4, Sirt1, Slc26a10, Slc6a15, Sorbs1, Sytl1, Timmdc1, Tlr11, Tlr2,
Tmem203, Tnfrsf1a, Tnfrsf9, Tnp2, Tomm40l, Tpmt, Trhde, Trio, Trnp1, Ubiad1, Xpnpep2, Zdhhc3, Zfp385b, Zfp740, Zfp819
